GO term: regulation of phosphate transport
Species: Homo sapiens
Database: Gene Ontology annotations
Description: Any process that modulates the frequency, rate or extent of phosphate transport. Phosphate transport is the directed movement of phosphate into, out of or within a cell, or between cells, by means of some agent such as a transporter or pore.
Identifier: GO:0010966
Parent terms: is a regulation of transport
Regulates: regulates phosphate ion transport
Child terms with annotated genes: regulation of sodium-dependent phosphate transport (4); regulation of phosphate transmembrane transport (2)
Aspect: biological process
Evidence codes: IDA direct assay

Genes annotated directly (1):
- FGF23 (fibroblast growth factor 23): involved in, IDA PMID:11409890

Further genes annotated to more specific terms (5):
SLC34A1, SFRP4, CRY2, CLDN3, CEBPB
